Disease: autoinflammatory syndrome with cytopenia, hyperzincemia, and hypercalprotectinemia
Species: Rattus norvegicus
Database: Rat Genome Database disease ontology annotations
Description: A vitamin metabolic disorder characterized by recurrent infections, hepatosplenomegaly, anemia (unresponsive to iron supplementation) and chronic systemic inflammation in the presence of high plasma concentrations of zinc and calprotectin that has material basis in heterozygous mutation in the PSTPIP1 gene on chromosome 15q24.
Identifier: DOID:0061185
Synonyms: AICZC; hyperzincemia with functional zinc depletion; HZHC syndrome
Parent terms: is a vitamin metabolic disorder; is a autosomal dominant disease; is a Hyperzincemia and Hypercalprotectinemia
Evidence codes: ISO sequence orthology

Genes annotated directly (1):
- Pstpip1 (proline-serine-threonine phosphatase-interacting protein 1): ISO from OMIM; ISO from ClinVar PMID:11971877
